Organism: Rattus norvegicus
Source: Rat Genome Database disease ontology annotations
Evidence codes: ISO sequence orthology

Genes annotated directly (1):
- Pi4k2a (phosphatidylinositol 4-kinase type 2 alpha): ISO from OMIM; ISO from ClinVar PMID:25741868

Disease: NEURODEVELOPMENTAL DISORDER WITH HYPERKINETIC MOVEMENTS, SEIZURES, AND STRUCTURAL BRAIN ABNORMALITIES
This disease is a severe autosomal recessive disorder characterized by failure to thrive in infancy, global developmental delay, hypotonia, motor abnormalities with inability to walk, involuntary movements, impaired intellectual development, absent speech, seizures, and structural brain abnormalities.
Identifier: DOID:9004115
Synonyms: NEDMSB
Parent terms: is a epilepsy; is a Hyperkinesis; is a Neurodevelopmental Disorders; is a Nervous System Malformations
